Factor: ZNF30 (zinc finger protein 30)
Species: Homo sapiens
Database: GTRD 20.06
Method: at least one ChIP-seq meta-cluster of the factor in the promoter, -1000 to +100 bp from the transcription start site

Bound genes (1704):
AAR2 AARS2 ABCA15P ABCA4 ABCB10 ABCB9 ABCF2 ABHD11 ABHD12 ABHD16A ABHD2 ABR ABRACL AC003102.1 AC004771.4 AC005324.5 AC005342.1 AC005520.3 AC005523.1 AC005906.2 AC006213.2 AC007250.1 AC008443.4 AC008572.1 AC008738.1
AC009133.4 AC009511.2 AC010271.2 AC010327.5 AC010504.1 AC010761.2 AC011445.2 AC011518.1 AC011840.2 AC013565.3 AC020910.5 AC022098.4 AC068418.1 AC074212.1 AC078850.2 AC079305.1 AC084082.1 AC090559.2 AC091979.2 AC093503.1 AC100835.1 AC112220.2 AC113398.2 AC114956.1 AC114956.3
AC132872.1 AC133550.3 AC134349.1 AC134772.1 AC135178.4 AC138932.5 AC242426.2 AC242426.3 AC243960.1 AC245014.3 AC254629.1 ACLY ACP1 ACVRL1 AD000671.3 ADAMTS6 ADAP2 ADGRL1 ADNP ADPGK ADRA1A ADRM1 ADSL ADSS2 AFF1
AFMID AGFG2 AGK AGK-DT AGPAT3 AHCYL1 AHNAK AIG1 AK2 AKAP10 AKT2 AKT3 AL009181.1 AL031665.2 AL031773.1 AL118558.3 AL133167.1 AL158151.3 AL161937.1 AL353708.3 AL354824.1 AL356488.2 AL358933.1 AL449266.1 AL627171.1
AL645608.8 AL645941.1 ALDH1A2 ALDOA ALG10B ALG14 ALOX12B ALOXE3 ANAPC16 ANAPC5 ANG ANGPTL7 ANK2 ANKRD13A ANKRD40 ANKRD55-AS1 ANO8 ANXA2R AP000692.2 AP000944.1 AP001469.3 AP2S1 AP3S2 AP4B1 APLP1
APOBEC3B AQR ARHGAP1 ARHGAP18 ARHGAP32 ARHGEF1 ARID1A ARID1B ARID2 ARID5B ARIH1 ARL8B ARMH3 ARRDC2 ARVCF ASCC1 ASCC2 ATAD5 ATF1 ATG4C ATG5 ATG7 ATN1 ATOSB ATP5MC2
ATP5MC3 ATP5MF ATP5MF-PTCD1 ATPAF1 AURKAIP1 AVPI1 AXDND1 B3GALNT2 B3GALT4 B4GALT3 B4GALT7 BACE1 BACH2 BAG2 BAG6 BAK1 BANF1 BARHL1 BCL2L13 BCL6 BCRP2 BEND3 BEST3 BHLHE40-AS1 BICD2
BLOC1S1 BLOC1S2 BMS1 BMS1P4 BMS1P4-AGAP5 BNC2 BNIP1 BORCS7 BPHL BPNT1 BRD2 BRIP1 BSDC1 BTBD1 BTBD19 BTBD7 BX284668.6 BX323046.1 C10orf95-AS1 C11orf65 C12orf43 C12orf76 C16orf95-DT C17orf75 C19orf44
C19orf47 C1orf159 C1orf35 C22orf39 C2CD2L C2CD5 C6orf89 CAAP1 CALM1 CALM2 CALM3 CALR3 CAND2 CANX CAPNS1 CAPS2 CASP10 CASP7 CASP8 CASTOR3P CATSPERD CATSPERG CBR3 CBR3-AS1 CCAR2
CCDC137 CCDC159 CCDC174 CCDC192 CCDC33 CCDC59 CCDC63 CCDC69 CCDC77 CCDC88A CCNC CCNL1 CCNT1 CCT6B CCT8 CD2BP2 CD68 CD81-AS1 CD8A CDC123 CDC16 CDC25C CDC42SE1 CDC73 CDH24
CDK11A CDK5RAP1 CDK5RAP3 CDX2 CEACAM21 CEBPA CEBPA-DT CELF1 CENPW CEP250 CEP89 CFAP276 CFAP298 CFAP298-TCP10L CFDP1 CHD2 CHD3 CHD8 CHRNE CHST8 CIC CIDECP1 CIMIP6 CIRBP CKAP5
CLCC1 CLDN14-AS1 CLIP1 CLK3 CLMP CLNS1A CLPB CLTCL1 CMC2 CMPK1 CNNM2 CNOT4 CNPY2 COASY COG2 COMMD2 COPA COPB2 COPB2-DT COPS4 COPS7B COQ10A COQ4 COQ5 COQ8B
CORO7 COX16 COX20 COX7A2 CPEB1 CPNE8 CPXM2 CREB3L2-AS1 CREB3L4 CREBL2 CRKL CROCCP2 CRYBG2 CSAD CSDE1 CSK CSNK1D CSNK1E CSNK2A1 CSRNP3 CSTPP1 CTDNEP1 CTNNB1 CTR9 CUEDC2
CUL3 CUL4A CWC27 CXCL2 CXCR4 CYB5R4 CYP2E1 CYP2S1 CYP3A5 CYREN DAAM2 DAGLB DAND5 DAP-DT DBNL DCAF8 DCAF8-DT DCDC2B DCLK1 DCLRE1B DCP1A DCP1B DCPH1 DDX18 DDX19A
DDX19A-DT DDX39B DDX39B-AS1 DDX55 DDX56 DENND2B DENND2C DENND4A DEPP1 DESI2 DFFA DHPS DHRS13 DHRS4-AS1 DHX16 DHX37 DHX8 DISC1 DISP1 DLL3 DMAP1 DMGDH DMKN DNAH2 DNAJA3
DNAJB12 DNAJC11 DNAJC25 DNAJC25-GNG10 DNAJC6 DNAJC9-AS1 DNLZ DNM1L DNMT1 DOC2A DOHH DONSON DPAGT1 DPH1 DPP9 DR1 DRC3 DRC8 DSP DSP-AS1 DSTYK DTWD1 DUS1L DUSP14 DUSP6
DYM DYNLT4 DZIP1L E2F6 ECH1 ECI1 EFCAB7 EGLN2 EIF1AD EIF2AK3 EIF2AK3-DT EIF2B3 EIF2D EIF3A EIF3F EIF3G EIF3K EIF4E2 ELAPOR1 ELF1 ELF2 ELK4 ELMO1 ELP2 ELP5
EME2 EMG1 EMG1-1 EML2 EMX2 EMX2OS ENC1 ENPP3 ENSG00000004866 ENSG00000100101 ENSG00000111850 ENSG00000120341 ENSG00000120709 ENSG00000144785 ENSG00000154874 ENSG00000156273 ENSG00000164053 ENSG00000164393 ENSG00000176124 ENSG00000176222 ENSG00000178082 ENSG00000186301 ENSG00000188002 ENSG00000188185 ENSG00000188280
ENSG00000198106 ENSG00000203761 ENSG00000203804 ENSG00000204055 ENSG00000204709 ENSG00000213026 ENSG00000214999 ENSG00000215154 ENSG00000215905 ENSG00000217801 ENSG00000223635 ENSG00000223745 ENSG00000224032 ENSG00000224157 ENSG00000224358 ENSG00000224505 ENSG00000224614 ENSG00000225760 ENSG00000226580 ENSG00000227540 ENSG00000227702 ENSG00000227775 ENSG00000228274 ENSG00000228327 ENSG00000228340
ENSG00000228624 ENSG00000228791 ENSG00000228839 ENSG00000229440 ENSG00000230021 ENSG00000230612 ENSG00000232504 ENSG00000232983 ENSG00000233396 ENSG00000233747 ENSG00000235354 ENSG00000235910 ENSG00000236056 ENSG00000236164 ENSG00000237945 ENSG00000238156 ENSG00000242154 ENSG00000245750 ENSG00000248275 ENSG00000248807 ENSG00000249069 ENSG00000249776 ENSG00000250299 ENSG00000250519 ENSG00000250634
ENSG00000250666 ENSG00000251131 ENSG00000251537 ENSG00000254732 ENSG00000254929 ENSG00000255104 ENSG00000255508 ENSG00000255835 ENSG00000256028 ENSG00000256632 ENSG00000256843 ENSG00000257129 ENSG00000258311 ENSG00000258674 ENSG00000259404 ENSG00000259522 ENSG00000259827 ENSG00000260669 ENSG00000260729 ENSG00000261002 ENSG00000261071 ENSG00000261423 ENSG00000262879 ENSG00000263063 ENSG00000263884
ENSG00000263934 ENSG00000263963 ENSG00000264179 ENSG00000265316 ENSG00000265342 ENSG00000265428 ENSG00000266904 ENSG00000267001 ENSG00000267140 ENSG00000267191 ENSG00000267395 ENSG00000267422 ENSG00000268061 ENSG00000268364 ENSG00000268975 ENSG00000270316 ENSG00000270876 ENSG00000271040 ENSG00000271119 ENSG00000272273 ENSG00000272645 ENSG00000272677 ENSG00000273015 ENSG00000273269 ENSG00000274430
ENSG00000274605 ENSG00000274760 ENSG00000275406 ENSG00000276302 ENSG00000276784 ENSG00000277108 ENSG00000278013 ENSG00000278966 ENSG00000279086 ENSG00000279140 ENSG00000279450 ENSG00000279504 ENSG00000279691 ENSG00000279799 ENSG00000279886 ENSG00000279901 ENSG00000280139 ENSG00000280194 ENSG00000280426 ENSG00000280987 ENSG00000281126 ENSG00000281311 ENSG00000282827 ENSG00000283525 ENSG00000283619
ENTPD1-AS1 ENTPD6 EPCIP-AS1 EPHA2 EPRS1 EPS8 ERCC4 ERLIN1 ETFBKMT ETNK1 ETNK1-DT EWSR1 EXD3 EXO1 EXOC2 EXOC3L1 EXOC8 EXOSC3 EZH1 FAAP100 FAAP20 FAAP24 FAM117A FAM117B FAM133B
FAM174B FAM227B FAM228B FAM229B FAN1 FANCD2 FANCI FANCL FASTKD5 FAXDC2 FBF1 FBRSL1 FBXO17 FBXO27 FEM1A FEM1C FGF9 FHL1 FIGNL2-DT FIS1 FLOT1 FMC1 FMC1-LUC7L2 FN3KRP FNDC11
FNDC3B FOSL2 FOXA1 FOXD3-AS1 FOXJ3 FOXP2 FRA10AC1 FRAS1 FRG1HP FSAF1 FTCD FZD1 G6PC3 GABPB2 GADD45A GAP43 GAPDHP22 GARRE1 GBA1 GBA1LP GDF15 GDF5 GEMIN7 GET1 GFER
GFM1 GFM2 GIHCG GIN1 GINS1 GINS3 GINS4 GJC1 GLI1 GLUD1P3 GNAL GNB2 GNG4 GNLY GNPAT GOLGA3 GORASP2 GPATCH3 GPATCH4 GPBP1L1 GPI GPR158 GPX1 GRB2 GRPEL2
GSPT1 GSTCD GTF2H4 GTF3C3 GTF3C5 GTPBP2 GTPBP3 GUCD1 GYS1 H1-0 H2AC12 H3-3B H3C9P H3P41 H4C2 H4C8 HAUS5 HAUS5-DT HBS1L HCG15 HCG20 HDAC5 HELZ HEMK2 HEXA
HEXA-AS1 HEXIM2 HIF1AN HINT3 HIRA HIVEP1 HJV HLA-DMA HLA-DPB1 HMGB1 HMGB3P22 HMGN4 HMGXB3 HNRNPA1 HNRNPD HNRNPU HP1BP3 HPGD HRCT1 HSD17B1-AS1 HSD17B6 HSF2BP HSPA4 HSPB6 HSPD1
HSPE1 HSPE1-MOB4 HTR5A HTT-AS HYCC2 ICA1 ICE1 IDI1 IFI6 IFNAR1 IFT46 IFT56 IFT80 IFTAP IGDCC4 IGF1R IGFLR1 IL17RC IL2RB IL5 ILF2 INKA2 INO80 INO80B INO80B-WBP1
INO80C INTS12 INTS14 INTS2 INTS5 INTS8 IPO4 IQGAP2 IRGQ ISCA1 ISG20 ISL2 ISLR2 ISOC1 ISYNA1 ITGA7 ITGA9 ITGB3BP ITPRIP JADE2 JAKMIP2 JMJD1C JMJD4 JMY JPX
JRK JTB JTB-DT KANSL1 KANSL3 KANTR KAT6A KAT7 KAZN KBTBD4 KBTBD7 KCNJ4 KCNJ5-AS1 KCTD10 KCTD5 KDELR1 KDM1A KDM3B KDM5A KDM5C KDSR KHDC1 KIAA1671 KIAA2013 KICS2
KIF6 KLHL12 KLHL27 KLKP1 KLRK1 KMT2B KNTC1 KPTN KRABD2 KRABD3 KRR1 KRT75 KRT89P KRTAP10-8 KRTAP5-5 KSR2 LAMP1 LAMTOR2 LARS1 LASP1 LBHD1 LDLR LEMD2 LEO1 LGALS3BP
LGALS8 LGALS8-AS1 LHFPL5 LIMD1 LIN37 LIN54 LINC00339 LINC00665 LINC00910 LINC01010 LINC01132 LINC01275 LINC01409 LINC01411 LINC01426 LINC01431 LINC01547 LINC01559 LINC01623 LINC01775 LINC01970 LINC02186 LINC02366 LINC02453 LINC02454
LINC02593 LINC02831 LINC02846 LINC02980 LIPH LMAN2 LMNA LNPEP LOC100130612 LOC100507250 LOC101928796 LOC101928924 LOC101929408 LOC101929566 LOC101929718 LOC105274304 LOC105372710 LOC124901405 LOC124904642 LOC124904695 LOC127814295 LOC388282 LOC646012 LONP1 LONP2
LPAR1 LRP1B LRP3 LRP4-AS1 LRRC37A3 LRRC37A5P LRRC49 LRRTM3 LSG1 LUC7L LUC7L2 LUZP1 LY6K LYN LYPD5 LYPLA2 LZIC LZTS2 MAD2L1 MAF1 MAN1C1 MAN2C1 MAP2K5 MAP3K21 MAP3K9
MAP3K9-DT MAP4K1 MAPK1IP1L MAPK3 MAPK4 MARCHF8 MARK4 MARS1 MAST2 MATR3 MAZ MBD6 MBLAC2 MBTPS2 MC1R MCAT MCFD2 MCM3 MCM3AP MDC1 MDM2 MDP1 MED12L MED18 MED23
MEF2C-AS2 MEGF8 MEPCE METTL15 METTL17 METTL25 METTL9 MIA MICALL1 MIGA1 MIR1273C MIR1302-3 MIR34AHG MIR3928 MIR4512 MIR4515 MIR4519 MIR4726 MIR5087 MIR5188 MIR615 MIR7-3 MIR7-3HG MIR762HG MIR877
MIRLET7IHG MITD1 MLEC MLLT6 MNAT1 MNS1 MPG MPLKIP MROH2A MROH8 MRPL1 MRPL16 MRPL24 MRPL30 MRPL39 MRPL40 MRPL42 MRPL44 MRPS15 MRPS16 MRPS2 MRPS31 MRPS31P5 MRPS33 MRPS34
MT-CO1 MT-ND4 MT-ND4L MT-TQ MT-TR MT-TW MT1X MTCO3P12 MTCYBP18 MTERF4 MTF2 MTFR2 MTIF2 MTMR12 MTND5P11 MTND6P4 MTOR MTR MTUS1 MUC1 MYCBP2 MYH9 MYO19 MYOF MYPN
NAB2 NABP2 NADK2 NAT1 NBDY NBPF1 NCBP3 NCEH1 NCOA7 NCSTN NDC1 NDUFA13 NDUFAB1 NDUFAF1 NDUFB3 NDUFB7 NDUFC2 NDUFC2-KCTD14 NDUFS3 NDUFS7 NDUFV3 NEK2 NEK7 NEK8 NEMP1
NES NEU1 NFE2L2 NFIA-AS1 NFKB2 NFX1 NFYC NHSL1 NIF3L1 NKAP NKAPP1 NLRX1 NME1 NME1-NME2 NMNAT1 NOL12 NOL7 NOL9 NOLC1 NOP16 NOP58 NOXA1 NOXO1 NPHS1 NPLOC4
NRM NSA2 NSFL1C NSG2 NSL1 NSRP1 NUDT13 NUDT15 NUDT18 NUDT5 NUF2 NUP107 NUP133 NUP54 OBSCN-AS1 ODAD4 OGFOD2 OGT ORC3 OSBPL7 OSGEPL1 OSGEPL1-AS1 OXLD1 PABPC1 PAFAH2
PAM16 PAXBP1 PBK PCBD2 PCBP2 PCBP3 PCCA PCID2 PCLAF PCM1 PCOLCE2 PDCD6IP PDCD7 PDE6D PDXDC1 PDXK PDZD7 PEMT PEX13 PFKL PHB1 PHB2 PHF12 PHGDH PHLDA3
PHRF1 PHYH PIERCE1 PIGL PIGW PIK3IP1 PIM1 PIN4 PKMYT1 PKNOX1 PLAU PLAUR PLEKHG2 PLEKHG5 PLEKHM3 PLPP6 PLXDC2 POFUT3 POLA1 POLE POLI POLR1H POLR1HASP POLR2I POLR3B
POLR3C POLR3G POLR3K PPCDC PPIL3 PPIP5K2 PPM1D PPP1R37 PPP1R8 PPP2CB PPP5D1P PPP6R1 PRDX3 PRECSIT PRIM1 PRKAB2 PRKACA PRKCE PRKCH PROSER3 PRPF39 PRPF39-DT PRR16 PRRT3-AS1 PSCA
PSMB3 PSMC1 PSMC2 PSMC4 PSMD3 PSMD8 PSMF1 PTCD1 PTGES3 PTPA PTPRF PUS10 PXMP2 PYCR2 QRICH1 QTGAL R3HCC1 RAB11A RAB2B RAB37 RABEP2 RABGAP1 RABGAP1L RAD50 RAD9B
RAF1 RAI14 RANBP2 RARS1 RARS2 RBBP5 RBL1 RBM28 RBM39 RBM4B RBPJ RBSN RCAN1 RCOR3 RERE RESF1 REXO4 RFC1 RFFL RGL2 RGS5 RHBDD3 RHBDF1 RHOJ RHOQ
RHOT2 RINT1 RMDN1 RMND1 RMP24 RN7SKP114 RN7SL346P RN7SL446P RN7SL521P RNA5SP21 RNASE4 RNASEL RNF115 RNF185 RNF207 RNF43 RNU5A-1 RNU5B-1 RNU5D-1 RNU6-841P RNU6-843P RNU7-27P RNVU1-14 RNVU1-15 RNVU1-21
RNVU1-27 RNVU1-31 RNVU1-34 RNVU1-6 RO60 RPA2 RPL11 RPL18P10 RPL23 RPL27 RPL37 RPL38 RPL6 RPL7L1 RPN2 RPS13 RPS15 RPS15AP1 RPS17 RPS19 RPS4X RPS6 RPS6KA1 RPS7 RPTOR
RRAS RRM1 RRP1 RRP12 RRP15 RRP1B RSRC1 RSRC2 RTL8B RUFY1 RUVBL1 RWDD1 S100A2 S1PR2 SAC3D1 SAMD4B SASS6 SBK1 SBNO1 SCAF11 SCAMP2 SCAMP3 SCARNA2 SCG3 SCGN
SCP2 SDHAF1 SDHAF3 SDHAP3 SEC13 SEC22B SELENOH SEM1 SENP2 SENP5 SEPTIN7P1 SEPTIN7P13 SERP1 SERTAD3 SERTAD3-AS1 SETD5 SETDB2 SF3A3 SF3B6 SFSWAP SFT2D1 SH2B1 SH3BP1 SH3BP2 SH3PXD2B
SH3YL1 SHARPIN SHB SIL1 SIRT2 SLC12A5 SLC12A9 SLC19A2 SLC1A3 SLC22A4 SLC24A1 SLC25A16 SLC25A21 SLC25A23 SLC29A2 SLC2A4 SLC33A1 SLC35B4 SLC39A2 SLC39A3 SLC39A6 SLC41A2 SLC44A1 SLC61A1 SLC6A12
SLC6A6 SLC7A11 SLX9 SMAD6 SMAD7 SMAD9 SMARCD2 SMC4 SMC5 SMG5 SMG7 SMG7-AS1 SMG8 SMIM10L1 SMIM12 SMUG1 SNAP47 SNAPC5 SNF8 SNHG11 SNHG12 SNHG17 SNHG25 SNHG29 SNHG33
SNHG4 SNHG7 SNORA13 SNORA16A SNORA21 SNORA50C SNORD104 SNORD118 SNORD12C SNORD70B SNORD84 SNRNP25 SNRNP35 SNRPB SNRPD3 SNRPE SNUPN SNW1 SNX1 SNX3 SOD2 SPAG7 SPAG9 SPEF1 SPEF2
SPINK9 SPRED1 SPRED2 SPRTN SPRY1 SPRYD4 SPRYD7 SPTBN4 SRA1 SREBF1 SREK1IP1 SRMS SRP68 SRRM3 SRRM5 SRRT SRSF10 SRSF4 SRSF5 SSBP1 SSBP2 SSTR5 SSTR5-AS1 ST13 ST3GAL5
ST6GALNAC2 ST6GALNAC6 STAT1 STAT2 STAT3 STAT6 STING1 STK38L STK40 STMP1 STUM STX16 STX16-NPEPL1 STX18 STX18-AS1 SUGCT SUGT1 SUGT1-DT SULT2B1 SUPT5H SURF6 SVIL SVOP SYAP1 SYBU
SYCP2L SYNE2 SYT14 SYT8 TACO1 TAF6 TAOK1 TARS2 TAS1R1 TATDN2 TATDN3 TAX1BP1-AS1 TBC1D13 TBC1D19 TBCB TBCD TBX18 TBX6 TCF12 TCF3 TCHP TDRD7 TEFM TEX38 TFEB
TGFBI TGILR THADA THAP1 THAP10 THOC1 THOC5 THRAP3 TIAL1 TIGD1 TIGD6 TIMM29 TIMM44 TIMM50 TIPRL TK1 TLCD1 TLCD3B TLCD4 TLE6 TLK2 TLL2 TLX1 TLX1NB TM2D1
TM9SF4 TMBIM6 TMCC2 TMCO1 TMED2 TMEM101 TMEM134 TMEM167B TMEM222 TMEM242 TMEM248 TMEM259 TMEM267 TMEM41A TMEM69 TMEM79 TMPO TNFSF9 TNPO2 TNPO3 TOB2 TOLLIP TOLLIP-DT TOM1L2 TOMM20
TOMM22 TOP3B TOR1AIP1 TOX2 TOX4 TP53 TPBGL TPI1P2 TPST1 TRAF4 TRAJ31 TRAJ7 TRAK1 TRAPPC8 TRAPPC9 TRAV5 TRD-AS1 TRDMT1 TRIB1 TRIM29 TRIM41 TRIM52 TRIP4 TRMT13 TRMU
TRUB1 TRUB2 TSC22D4 TSEN15 TSFM TSLIG3B TSPAN12 TSPEAR-AS1 TSSK6 TTC23L TTC23L-AS1 TTC33 TTC4 TTC7A TUBE1 TUBGCP6 TUT1 TVP23B TXNDC15 TXNRD1 U47924.2 UBA2 UBAP2 UBASH3B UBB
UBC UBE2I UBE2T UBE2Z UBE3B UBE3D UBOX5 UBP1 UBQLN4 UBTF UCHL5 UGGT1 UIMC1 UNC5B UQCC3 UQCC6 USP30 USP40 USP53 USP54 USPL1 UTP14A UTP3 VARS2 VDAC2
VIRMA VIRMA-DT VPS13B VPS13B-DT VPS25 VPS29 VPS36 VPS39 VPS51 VPS72 VTA1 VTRNA1-1 VWA7 WARS1 WDR11 WDR11-DT WDR24 WDR25 WDR26 WDR36 WDR37 WDR4 WDR62 WDR70 WEE2-AS1
WNT3 WNT9B WRAP53 WSCD1 WTAP XIST XPNPEP3 XTBD1 YBEY YIPF2 YJU2 YKT6 YTHDF2 Y_RNA Z99943.1 ZBTB18 ZBTB35 ZBTB40 ZBTB41 ZC3H7B ZC3HC1 ZCCHC4 ZCWPW1 ZDHHC8 ZFAND6
ZFAS1 ZFP14 ZFP30 ZFP37 ZFP41 ZFYVE9 ZMIZ1 ZMYM4 ZNF10 ZNF133 ZNF155 ZNF165 ZNF181 ZNF205 ZNF212 ZNF213-AS1 ZNF221 ZNF224 ZNF230-DT ZNF233 ZNF26 ZNF260 ZNF268 ZNF280B ZNF280D
ZNF282 ZNF284 ZNF286A ZNF30 ZNF335 ZNF35 ZNF350 ZNF354A ZNF382 ZNF391 ZNF398 ZNF408 ZNF410 ZNF420 ZNF425 ZNF45 ZNF461 ZNF490 ZNF540 ZNF546 ZNF557 ZNF566 ZNF566-AS1 ZNF568 ZNF569
ZNF56P ZNF570 ZNF573 ZNF576 ZNF609 ZNF641 ZNF674 ZNF674-AS1 ZNF689 ZNF74 ZNF740 ZNF790-AS1 ZNF791 ZNF793 ZNF793-AS1 ZNF808 ZNF829 ZNF850 ZNF850-DT ZNF862 ZNFX1 ZNHIT3 ZSCAN12 ZSCAN16-AS1 ZSCAN23
ZSCAN25 ZSCAN26 ZSCAN9 ZZZ3
